Thyroid_cancer_cell
Homo sapiens, Enrichr library Jensen TISSUES

Set type: genes or proteins expressed in a tissue or cell type
Resource: http://tissues.jensenlab.org/

Genes (11):
- CACNA1H (calcium voltage-gated channel subunit alpha1 H)
- RREB1 (ras responsive element binding protein 1)
- ASCL1 (achaete-scute family bHLH transcription factor 1)
- MBOAT4 (membrane bound ghrelin O-acyltransferase MBOAT4)
- CALCA (calcitonin related polypeptide alpha)
- GFRA1 (GDNF family receptor alpha 1)
- NAA15 (N-alpha-acetyltransferase 15, NatA auxiliary subunit)
- NAA10 (N-alpha-acetyltransferase 10, NatA catalytic subunit)
- ABCA3 (ATP binding cassette subfamily A member 3)
- NCOA4 (nuclear receptor coactivator 4)
- SNRPB (small nuclear ribonucleoprotein polypeptides B and B1)
